Gene list: Zbtb2
Organism: Mus musculus (genes given as human orthologs)
Source: Harmonizome dataset JASPAR Predicted Mouse Transcription Factor Targets 2025
Set type: transcription factor
Association: target gene-transcription factor associations predicted using known transcription factor binding site motifs
Measurement: association by computational motif search
zinc finger and BTB domain containing 2.  (NCBI Entrez Gene Database, 57621)
Link: https://ncbi.nlm.nih.gov/gene/381990

Genes (2500):
PRAMEF7, SPIN2B, ZNF34, VN1R5, FAM9B, ASMT, SYCP3, EIF1AY, ZNF429, DEFA6, DYNLT2, IFT70B, SSX4B, RNF26, MINDY3, SLC38A1, KRTAP4-5, RPS18, ZNF233, CLASP1, CWC22, KLK1, PAQR5, XKR6, CYP3A5,
ZNF845, ZFPM1, GZMB, CLDN34, RNASE3, IFNA7, SPOP, PRL, OR5B3, DYNLT1, KRTAP13-3, MFAP1, CD209, ZNF780A, DDX59-AS1, ERMARD, UTP3, MRPL41, KRIT1, TRIM5, CRIPT, PIGF, ZMAT3, ADRM1, VPS52,
SCAF4, PKN2, GSTM1, UBE2S, ARFIP1, ZNF668, RIOK3, ERH, UBLCP1, TBCE, SLC60A2, SCGB1D1, SERPINB6, TMED10, OR5P2, HSD3B1, UNC50, COA5, ZNF407, DIDO1, MED14, TMED7, MRGPRX1, HS3ST3B1, SHROOM1,
LEMD1, ZC3H7A, SPPL2A, PIP4K2C, PPP1R2B, PA2G4, ANG, LTA, CAMTA2, TOMM34, OSBP, SDF4, PTRH2, YTHDF1, ATXN2L, KCTD12, NUP50, SERPINA3, SORCS2, ACAD10, PPAN-P2RY11, SLC25A11, GAR1, ARHGAP1, SOCS4,
YKT6, ACBD5, FEM1C, SERPINB9, RNF4, TIMMDC1, DPM1, MOCS3, MSANTD5, SPINDOC, SCAND1, TXN2, REXO1, POTEA, NCSTN, COX5B, CHCHD2, ZNF395, SNU13, SRFBP1, E2F4, CCL27, CYP2A7, KCNH8, CCDC82,
U2AF2, CDC27, MYL4, H4C15, MTERF1, PIKFYVE, OR7A17, GNPDA1, CLDN7, FBXL15, FLII, ZKSCAN4, VPREB1, BORA, MZT1, EME1, ZBTB48, KRTAP4-3, MAGEA10, COX6B1, PPP3CA, PPP2R5E, TP53RK, ITGAD, ACOX3,
RBMXL1, ZNF236, HAVCR1, BCL2A1, ANO10, UBAC1, EIF3H, OVCA2, ZBTB37, SDHAF2, KIF20B, APOL3, RBM42, EIF3A, TSR1, NIP7, COG8, UBE2Q1, MCMBP, PLD5, ZFP3, C1QTNF5, RFNG, GPS1, FAM177A1,
RNASEH2A, RAB12, METAP1, FHIP2B, DLGAP3, PCNA, CEP170, SLC25A15, CACYBP, ZNF892, PDE8A, PCP4L1, ACSL4, B3GALT6, PLEKHJ1, MAP2K5, GALNTL6, PDZD2, SNRPD2, GPBP1, MYEF2, VMP1, SMARCA5, RPL23, CSRP2,
SBNO1, YTHDF2, ACY1, SMAP1, AFDN, USP43, CCNE2, TMEM174, DHX15, UNC13A, GRSF1, CRHR1, OSBPL8, PLCL2, ALG3, EEF1AKMT4, FRYL, ACVR1, DDX3X, ZNF703, ANKRD17, STK24, TMEM237, WAPL, PKN3,
CTNNA2, PPIP5K2, H2BC13, ELOF1, TMEM121, SH2D3C, FAM32A, CHCHD5, CHERP, NAT14, LONP2, ZNF593, STPG2, EXOC5, UBE4A, CCAR2, SENP1, CCL23, TTI2, ZPR1, DVL3, RPL27, GPANK1, JPH4, POLR2H,
PSEN1, CCDC77, TMEM129, MCL1, NKAPD1, TNNI3, TAF2, RMND5B, RAMAC, SPATA2, CFAP298, SUPT20H, PRDX5, ATF4, NDUFAF8, SMIM29, RPS7, ASB1, NPBWR1, ZNF397, UTP15, ANKRA2, TAF7, PGGT1B, GPR62,
ROMO1, ARFGAP1, SHQ1, SIRPB1, CXADR, EXOSC4, OPLAH, KDM4D, PRELID3B, YBEY, IRX2, PRR35, CPNE8, RAB1B, DPPA4, NIPBL, EGLN2, SCO2, MFN2, VPS9D1, SERP1, EIF2A, SLC22A1, PCED1A, CSTA,
PIK3R1, HOOK3, NOP2, CYP46A1, TOP3B, SLC25A1, MIMS1, RNMT, YRDC, CS, MCM7, DUSP5, POLD4, PLAA, OR8K3, SPCS3, IRS4, RIBC1, SMC1A, VPS72, KRTAP5-2, CBLL1, KLF16, TRAPPC14, ACTG1,
RABGAP1, ZBTB26, ZBTB6, BBIP1, DDX23, RPL14, ARHGAP20, CTSO, ZCCHC8, HNRNPUL2, H1-4, GTF2A2, EPN2, CUL3, EXOSC3, BRMS1L, ZFP69, ATP6AP2, NUDCD1, MCM4, LURAP1, N4BP3, RNASE4, DNAJB1, TIMM17B,
CPSF7, PDCD2, EXOSC1, ZDHHC16, HGH1, RARRES1, PRPF38A, WWTR1, MMACHC, UBE2Z, ZNF713, STRN, IRF5, ANO5, SPSB4, PLIN4, BPTF, FBXO11, RAB33B, COX20, TCEANC2, OTX1, NFKBIL1, CROT, TERF2,
CHCHD4, HHAT, PRKD2, GTF2H1, HPS5, NDUFAF3, HSP90B1, GABPB1, ARHGEF11, RORA, BZW1, DENR, F3, DLG5, JPT1, SIDT1, FAIM, LTV1, ENTHD1, FOXA1, PCDHB5, TENT4B, POLM, JKAMP, TAF1A,
POLR2M, GNB2, MORN5, NDUFA8, LEPROT, CHSY3, PIGU, NAA16, POLR3F, HORMAD1, POP5, FAM120A, ATP2B1, MMP28, NPPC, CERT1, DNAJC5, ATXN7L3, PRPF3, OR4X2, PLPBP, ZFP1, MCM3, POLR3D, RAB15,
KHDC4, FBL, FBXL17, PTBP3, DIAPH1, DDX20, CDH2, TCL1B, SLC46A3, ZMYND12, DNM2, BARHL2, REV1, ZNF724, ENAH, BRD7, BCLAF1, PHF21B, DCLK2, WTIP, MYCBP2, PTPMT1, NUP98, PGAP2, PLEKHA3,
RDH16, POLK, METAP2, NCKAP5L, TMEM240, RAB35, UPP2, MLLT6, RRP8, PPCS, GLCCI1, TANGO2, ARVCF, SLC35E1, SATB1, FBXO33, GJD3, ORC6, CMTM7, NDUFA2, CUEDC1, RBM15, TSHZ3, SOBP, CD300LF,
ARHGAP12, MALT1, MED26, APEX1, EGLN1, FOXE3, CTNNA1, ASAP1, CUX2, NCOA5, MAF, ACSL1, MED12, GIN1, MARK4, RFC5, NCK1, TWIST1, COPS2, GALK2, NRG4, TMEM266, TCAF2, FBXW7, ENOPH1,
RNF216, SENP2, ADGRE1, RTF2, TMEM230, TSNAX, ATP13A1, KBTBD4, NDUFS3, PIGM, FBXO22, SIRT3, APPL2, MON1B, TSPAN31, TMEM41B, NUP155, REDIC1, PRPF19, ZNF77, AP5Z1, EIF5A2, TMC6, TMC8, NXT2,
PEX6, NOL12, OGFOD1, SNIP1, CRNKL1, CFAP61, ZNF384, INTS1, CSNK2B, MMUT, PAK1IP1, ZNF865, VEZF1, R3HDM1, ZRANB3, KDM5A, CLASRP, TSSK6, PIH1D2, RTL8C, RNASEH1, TFR2, TUT7, YJU2, AGPAT2,
SEPTIN7, CHAF1B, PPFIBP2, WDR76, GARRE1, UHMK1, RPS21, COPS3, PDAP1, BUD31, TEX10, NDUFA13, YJU2B, ADAMTS14, RARS1, SURF6, PRSS38, RPL37, TMEM138, PMPCA, ENTR1, SNRPE, FCF1, AREL1, DPP9,
RPS5, TTC17, GAL3ST3, ATG2B, MRPS16, ADAM17, MAGEB6, HMGXB3, KRT8, TRAPPC6A, BLOC1S3, ALDH3A2, REG1A, ADORA1, PTPN23, NCBP1, TSTD2, LRP10, ANKRD12, GNAI3, BRIP1, RAP1GDS1, NFS1, CNBD2, METTL6,
RBM12B, FFAR1, ACAP1, ZFAND5, TSR3, GNPTG, ANKRD34B, ARIH2, GPRC5D, HMGN5, GLE1, FZD1, SH3BP4, USP19, MCM3AP, SLC50A1, ZNF335, SH3D19, RASSF3, FOXRED1, NXPE3, LYPLA2, RLIM, EPN1, STYXL2,
UBAC2, ZSWIM6, NUFIP1, ZNF276, MDM2, ARID3B, HNF1A, PHF23, LMBR1, SMNDC1, SLC35B3, RNF186, ZNF345, GLG1, COPS5, CSPP1, RBM27, GPR160, IMPA1, ZSCAN20, GCN1, SRP72, SPMIP4, MICOS10, SNRPA,
ACTMAP, NUP107, LRRC8A, LY6E, TM9SF3, METTL9, GBA2, RGPD1, DET1, MOB2, AP3S1, ANGPTL6, OSBPL11, CHST3, DDX51, PHF11, UNC13D, SURF1, PIGA, ATP6V0E1, IFNAR1, FBXO45, WDR53, RAB13, RIMS4,
SLC35F6, FUNDC2, KNDC1, SLFN12L, MPV17L2, SGPP2, MSL3, SYNJ2BP, ATP5PF, IMPDH1, NEK9, MTA2, ITGAL, NUDT6, ZFP41, CWC15, DFFB, CEP104, DOK2, ZNF646, MAT2A, SUCLA2, DENND6A, ALDH7A1, RPL5,
GSDMC, ACO1, VAMP3, MLST8, RPL34, TSLIG1, RBBP4, CARS2, VPS26C, SPRYD4, ALYREF, SPINT4, NSMAF, SHOC2, SH2D1A, CABIN1, SEC23A, NAA40, ZFP14, WDR37, MOGAT1, MARS1, PTGER4, FBXL16, NRAS,
CRADD, BPIFB1, FAM13B, AKAP4, ARLN, CA2, STX12, SLC7A6, OR9I1, NOAZFP, ENO1, DNAAF5, MTIF2, B3GALT4, SLC25A21, DAAM1, PPHLN1, ZCRB1, FEV, POLG2, FZD4, SRP54, TIAM1, HSPBP1, FPR2,
HAUS4, CNOT6L, PRICKLE1, REXO4, COBLL1, SACK1E, PACRGL, ARL4C, CLEC10A, ZBTB24, PPP1R35, SPINK2, CCDC137, AOC1, DNAH11, CRB1, GKN1, BAZ1B, PQBP1, PHRF1, EIF6, ANTXRL, HIP1R, POLR3H, ZNF697,
TPO, SLMAP, SYNGAP1, GRINA, ADRA1A, NLRP4, RNF170, BLOC1S1, RHBDF1, SMIM44, GID8, FRG2C, NOC3L, ACLY, CSTB, DTYMK, SYNJ1, RPS13, OR5AN1, RUNDC3A, SNRNP200, BSPRY, PDCD6, MYL12A, MYOM1,
RBM45, VTI1A, TECR, ZBTB2, KRT9, TMEM223, PLPPR2, CEP128, TSHR, MIDEAS, DOCK4, PUF60, TRIM35, ALDH1L1, CCDC87, CCS, TMEM229B, RAB27A, BTBD16, RHOBTB3, THNSL2, RASA3, DERL1, STAT2, ZFYVE28,
OCSTAMP, SLC9A8, WNT9B, WDR19, COASY, GPX8, AAMDC, RGCC, SPATS2, RSF1, ASH1L, TACR1, HYAL2, GRIK5, UBXN2B, LY6G6F, RASD1, MSL2, PRIMPOL, ST8SIA1, CASP3, SLIRP, ENTPD4, GPRIN1, DRC7,
SAR1A, RWDD2B, ESR2, ACSF2, AKIRIN1, CFAP99, SLPI, EFNB1, OR1I1, PRPS1L1, POU3F4, LHFPL5, PHOSPHO1, PRDM11, MAF1, PRLH, VPS11, CNPPD1, SEMG2, RETREG2, EIF3CL, PARPBP, CEP295, NUP37, TIRAP,
USP38, SLC28A2, SLC12A4, CADM2, SRRT, POLR2K, RNF126, SLC12A2, PREB, FYCO1, RPRM, ECHDC1, AKT1, DOLK, PHC3, ZNF622, CRTAC1, AVL9, KBTBD2, COX7A2, GDNF, OR6C6, MATCAP1, KLHDC2, UBFD1,
EARS2, ZNF579, ACE, CRYBG2, HSPA4, TUSC1, FBXW12, STXBP2, BLOC1S4, SRMS, GSTCD, TTC9C, FA2H, NCOA3, SIGLEC1, SORBS1, LLGL1, GPBAR1, PLPP6, SKOR1, STOX1, DNAJA2, CADM1, GGACT, MYH9,
PRR3, LHFPL3, PPT1, ANAPC11, NOS1AP, SLC9B2, ZNRF2, CLEC2D, ZNF142, BCS1L, TBC1D7, GALNT15, UNC5D, JPH3, PORCN, MPZ, RAB14, SLC25A42, PIP5K1C, SRSF2, DTNBP1, OAS1, PHF5A, KBTBD11, USHBP1,
MYSM1, TBC1D1, HSD17B4, TMX2, MARVELD2, MARCHF3, RAD54B, NR4A2, GPIHBP1, ACAP2, USP24, MRPS31, DYRK1A, CNOT2, LIN7B, ISX, CCNQ, LRPPRC, LTBR, CDC42, AMPD2, ZNF853, PRKDC, DCC, MRPS34,
GIGYF1, CCNL1, TBC1D22B, TMEM217B, LHFPL2, LAMA4, HLA-DMA, PFN1, CCDC97, CCNC, MCAT, AFG3L2, PSME3, TMEM43, BRD9, FKBP1B, NOVA1, SERINC1, NR2C2, YPEL2, EPB41L4A, SERTAD3, SYMPK, SLC39A14, RPS8,
NPRL2, ABCG2, ACBD3, CAVIN1, RBPMS, RPL4, ZWILCH, HRNR, ESRRG, MSH3, DHFR, KIF1B, SACM1L, ENY2, CFAP418, FAM193B, DOK4, CDK13, HEY2, PSMA7, SS18L1, CELSR3, SYTL2, ANKRD16, ARID4A,
ABCB1, XRN1, ABCA8, SCRN2, ARFGAP2, TOR1AIP1, GLS2, FAM111A, TCF12, BLVRA, PPP2R2A, SPNS1, RAB42, TRIM11, ZC3H6, RNASE1, MLEC, DOLPP1, LEF1, CASTOR1, ARRDC1, NANP, NINL, GREB1L, REPS1,
HID1, CHST11, HAP1, MAPK8, RAB3IP, BRINP1, AK1, TEX22, HMGA1, KBTBD13, GALNT3, RAD50, CPA4, MDGA2, NUP58, CAPN15, BHMT, GPR174, TRIAP1, POLI, LMO4, RERG, TMPRSS2, PTPN4, LNPEP,
AGTPBP1, NAA35, PROC, FBRS, RAB39A, PABPC1L2B, FAM114A2, MTHFR, MFAP3, PCYT1A, PYROXD2, PPM1J, PDLIM4, NNT, KDELR3, ZMIZ1, KLF9, WSCD2, BLTP1, KCNJ6, ANKIB1, TSPAN7, GPAT4, STXBP1, NUDT19,
FAR2, GPR108, SLC25A29, SLC25A47, CERS6, DDX59, ILK, SAMD13, ADAM28, RBMX2, ARF6, FAM43A, AGGF1, PPP2R5C, ATXN7, THOC7, SIRT2, DUSP12, MRPS6, SLC5A3, NALF2, RAB43, LIMCH1, MAML2, ZNF83,
SOX7, TMEM147, TDRD5, UQCRC2, AMMECR1, NTN3, CHORDC1, MRPL30, ATF5, MECP2, ADA, TMED8, NT5DC2, HASPIN, KLHDC4, PGAM4, TAFA3, CORO7-PAM16, FOSB, ELMOD1, PLP2, TUG1, TLCD5, TRMT11, OTUD6B,
WDR27, OPHN1, MTSS1, STAG2, ZDHHC12, DNPEP, SLC39A11, SLC38A12, PLEKHO1, TMA7, CDK12, PPP1R13L, YAF2, PLEKHG6, PGAP4, MAP4K5, CORIN, SF3B1, NPEPL1, MYADML2, FBRSL1, GADD45B, TPCN2, UNC5B, ABHD4,
DAD1, GTF2A1, MORC2, GPR39, SF3A2, FNDC1, LIAS, PCSK5, PDZD4, TMEM222, ARHGAP26, VCPIP1, MAN2A2, CPNE3, TBC1D22A, GNAI1, SLC71A1, RAB31, HPCA, ZCCHC24, SLTM, RASAL2, CDK17, ZFTA, CCNK,
SETD3, SLC22A5, AFTPH, TRPM4, TCP11, B3GNT2, GPR20, METRN, CHMP5, TMEM175, GAK, TENT2, HARBI1, SAMD12, PALS2, KLHL27, LRRN2, SAR1B, SEC24A, HSF1, DCAF12, BOP1, BMP1, MBOAT7, HRAS,
LRRC56, KRTAP26-1, MCU, FLVCR1, NRCAM, GCNT4, TNFSF9, LOXL3, NPTXR, ABCC4, ENPP2, GPRIN2, ETF1, MAZ, CHAD, RAPGEF3, DPYSL3, STARD6, EBF3, BACC1, PSMG2, RBM15B, ARHGEF17, HSPA1B, RABGAP1L,
RAI14, PACRG, PRKN, NOL9, KPNB1, MUSK, TBC1D8, EGR1, SOCS5, HNRNPK, IRGM, PCNX1, DHX37, BMPER, SESN2, ZNF367, HINT1, SOCS2, PLS3, MTUS2, USP6NL, FAM20A, SERPINA1, LIN9, RDH10,
DDX1, MCF2, GPR25, TRIM25, KEAP1, PPFIBP1, ELAVL1, CFAP57, EBNA1BP2, NR1H2, SEC24C, NOLC1, GPATCH2L, MINPP1, GTF2IRD2B, TOR1B, UBE2J2, EIF4EBP2, DUS1L, LZIC, NMNAT1, ITGB1BP1, NHP2, GGA1, TMT1A,
CYB5D1, NOM1, CENPQ, DDX39B, COX18, ARPC4-TTLL3, PMS2, THG1L, MRI1, SLX9, SETD4, IMP4, VMA22, PPME1, C2CD3, DPP8, ZC3H11C, PDE12, SZT2, MED8, DISP1, AP1M1, PCBP1, ACTR2, CCDC106,
CES3, NAA38, RAB24, DSG1, EIF3J, ZNF18, ELK4, WDFY2, TASOR2, CMTM2, RBCK1, UMAD1, WDR46, RPF2, INTS13, NECAP2, UFC1, GOLT1A, ZDHHC13, F8A1, DOHH, SUSD2, SFT2D1, CLCN2, NUDT21,
TRMT10C, PSMB4, GTF3C6, LRRC47, THAP7, TINF2, R3HCC1L, TONSL, FAM120B, EIF3K, MAP4K1, SUPT4H1, ANTKMT, SCYL1, ULK4, TEDC1, TRAPPC2, OFD1, GSPT1, METTL2B, ZC3H3, PUM2, NKIRAS1, CDC37, PDGFD,
AMFR, FNDC11, TIMM10, TFB1M, NDUFV1, MRPL13, SIKE1, ARFIP2, UHRF1, ERGIC2, CD2BP2, PSME4, RRP15, UVSSA, APLP2, LCN2, POLR1B, XPR1, KCTD2, MYC, SPINT1, STYXL1, MDH2, AHSA1, CSNK1A1,
FRS2, ABCD4, SEC22B, AP3B1, GBP6, RAB7A, AMIGO1, SRBD1, RWDD2A, PGM3, CXCR3, CUEDC2, MKNK1, KMT5A, IL17RA, ITGA3, PTPRG, INTS3, TACC3, RRS1, TMEM150B, PARG, TIMM23B, TGDS, PSMA5,
NACA, SF3B6, SART3, COX8A, TFAM, PCDH12, NPY, RNF14, MLYCD, CARTPT, YME1L1, CAPSL, AGBL2, TMUB2, MFSD8, ABHD18, EDAR, PET100, ERI1, CSTF2, DGCR6L, TYK2, TPPP2, CAMKMT, TMEM39B,
ZFP62, SAYSD1, ARL16, HGS, SLU7, TMEM132C, STX6, NVL, CNIH4, LIPG, CENPH, NOC4L, TM9SF2, FCAMR, COX14, SYCP2, ALOX15B, HLA-DQB2, CHIA, TAF1C, SMYD3, LSM5, TRAPPC12, ZNF496, MROH8,
RNF180, SNAPC4, COMTD1, CRHR2, CHMP1B, PARM1, XRCC5, TUT1, MTERF4, MRPS18B, PPP1R10, NIM1K, NT5M, PTTG1, GNA11, CDC16, KLHL20, CEP55, UBL4A, USP8, GZF1, ARMC5, MAGEB2, SYF2, NEIL2,
RFESD, PTAR1, RPL38, POMP, RPL6, ATP8B4, ZNF394, KRTAP4-1, FNDC3A, PITPNM2, SDHB, SLC39A2, SLC25A32, DCAF13, CIAO1, TMEM127, UTP14C, RND3, OTUD5, CALB2, RANBP10, PSMC5, TESC, GPR156, POMK,
MTMR9, VPS16, NACC2, CPT2, TTC22, NUP54, CCT2, CTNNBL1, XKR7, OR51Q1, VTA1, GAS2L1, DDX5, CEP95, TEX261, ST7L, TREX1, MYG1, INPP5B, TRAPPC9, GSTM4, GOLGA1, AOAH, MRPS10, ARRDC2,
PPP1R21, ERCC5, GABRB1, USP4, SMPD1, FBXO4, LEPROTL1, SH3BP5L, TASP1, CELF1, SLC38A10, KLHL21, ZNF775, AGO3, FAM174A, VPS37B, ARL6IP4, SIAH1, LOC107987479, PHOX2B, CPZ, YJEFN3, GANAB, NOL4L, PRRG4,
SLX1A, DNAJB9, DNALI1, PHB2, EMG1, POLH, XPO5, CAV2, TTPAL, PIGC, PPT2, CDK5RAP3, PRKACB, CCDC158, MEGF6, DENND10, CAPZA1, AP4E1, DUSP18, PCDHGA5, MEIS1, COL20A1, CUTA, ZDHHC7, NFAT5,
TWF1, IST1, AURKA, CSTF1, EPG5, PPP4R3B, CFAP36, IGF2R, SNRNP70, SLC25A37, TMEM161B, OSMR, HEATR6, SLC25A26, ANKRD6, GPNMB, ARC, TMEM233, EDF1, NDEL1, PMM2, TMEM186, SEMA4F, PIGO, KLHL32,
ZNF768, UBL7, ABCD3, DCAF10, PMS1, ORMDL1, CSTF2T, KHDRBS1, POP7, XPO6, KDM8, SCAF8, CHKB, TMEM109, SF1, SPO11, RPF1, KRTAP5-11, OXLD1, KCNMB1, RCAN1, UHRF2, MID1IP1, TMEM198, RRP9,
COA6, CLEC4C, RMI1, ABHD1, NUMA1, LRRC51, CFI, FDX1, BMP2, UQCRFS1, PRPS2, RNF182, HYLS1, PATE2, ADORA2B, ATP6V0A4, KCNS3, GAS7, ANKRD44, CCZ1B, LMBR1L, KLHDC10, LY75-CD302, TNFRSF14, CDK6,
TMEM135, SURF4, OSBPL5, MAPK14, RPS15A, OR4B1, GALP, ARPP19, ABCE1, ANAPC10, GTF2I, USP9X, SEC23IP, TRIM39, COPB2, ARID3C, MYRFL, MAP3K6, TBP, LY6S, ANKLE2, PACC1, WASHC2C, PIK3R4, LPP,
LRRC66, TBC1D21, C1D, CD19, RBSN, TRIM41, LGALS3, GALNT18, SPMIP7, STX5, NIBAN1, LYSMD1, HINFP, PDE6H, PLEKHH2, HBQ1, C1S, CAMKK2, PATE1, PAX1, USP49, DNAJB11, ZMYM6, WASL, HOXC9,
SUGCT, MPLKIP, CXCL3, M1AP, PLA2G4B, OR6X1, CACNG2, CBFA2T2, NMNAT3, RPL35, SLC10A3, NAP1L4, POGZ, OMA1, PARVA, POLR3B, ST20-MTHFS, ETAA1, ZBTB17, LRMDA, ACTL6B, PTPN12, GOLPH3L, ZDHHC6, F8,
FBLL1, NUP62CL, HMMR, CRELD2, DNAAF6, KIF18B, SMIM40, GRK2, CCDC28A, RPS6KA6, THBS4, HERC1, APOBEC3H, PI4KA, FKBP1C, LAX1, ZNF277, WDR45B, HSFY1, ESRP2, RBAK-RBAKDN, SPDYE21, TRPT1, NUDT22, RAB3C,
TMEM67, SEC61G, HMGCL, SPRYD7, PAPOLB, TBX20, SLC35H1, TRAF7, CEACAM21, FN1, ROPN1, PPID, MAPK12, ZNF398, SULT2A1, PLD4, URB1, PCNX4, RNF207, RANBP9, CZIB, FOXD3, POU5F1, MYBBP1A, IL7,
KCTD7, XPO7, F2RL1, WDR4, NDUFV3, MICU1, ACAD9, MTHFD2L, CES2, MBLAC2, KLRC1, HIPK1, ATP9B, AQP3, PLEKHD1, HHATL, SNX20, PCDHB7, COG3, CYP4F12, SMTNL1, CCDC14, FBXO2, FBXO44, TRIM72,
EEIG2, RAB2B, RPLP2, CRYZ, CBFB, CDKN1C, MAST3, VAX1, SYT4, UBE2F, TIPARP, CCDC71, HPS3, ENTPD3, USP44, IGSF9B, STMN1, CISD2, SMCO2, DNAJC13, FAM156A, EFCAB11, TDP1, KIF13A, SCRN1,
LIMD1, CCDC24, NRTN, TBC1D4, SOHLH1, SPRY4, PDE11A, CEND1, PLA2G6, COLGALT1, SKA2, HERPUD2, FAM89A, WBP1L, CHST7, RIC8A, PIK3CG, ACOT6, SGK1, ZNF512B, OTOP3, GLB1L2, CDCA3, USP5, CDT1,
FABP5, SLC33A2, LRIT3, USP32, EPB41L5, MEF2D, PPP2R5D, DNAI4, FKBP6, MBTPS1, SHROOM2, EIF2AK1, SPAG8, HCLS1, TIMP4, TOMM6, THADA, ABCC3, SMTNL2, PSD2, CARNMT1, CHD3, TANC2, PRDM4, CLUH,
MADD, COMMD9, GCHFR, CTBP1, PHLDB1, ROM1, EML3, CYB561A3, MAPK11, CCDC69, CHST10, ELMOD2, RAET1G, IFI35, CCDC141, ZNF426, GSKIP, PCDHA9, TSGA13, PTPN7, COQ10B, GABPA, MYCBP, EIF3I, TMEM234,
MAU2, SUGP1, SPCS1, SIGIRR, KIFC1, TSC2, NTHL1, ATP5ME, ERBB4, ZNF414, GLMP, KRR1, SCO1, PAXBP1, S100A11, LONRF2, NUP188, ASPSCR1, LY6H, PPP6C, PDE10A, SLC43A2, BPNT1, KIAA1614, ALK,
ARAP2, F2RL3, PTPN3, LIMK2, SLC4A1AP, MNT, BNC1, NCKAP5, BAIAP2L1, PLXNA1, CPTP, INTS11, SLC9A7, INTS12, XPNPEP3, ST13, TRIP6, PLPP4, TAX1BP1, CXCL16, SPIRE1, MAP3K4, EIF4A3, HNF4G, ANKRD28,
CERS3, PCIF1, HAS3, PGBD1, ZNF771, EXOSC6, MBTPS2, DDX42, KCNH4, RAB40C, FBXW11, TAFA4, MYCBPAP, CD244, KCNAB3, TRIP12, MYO6, ZBED4, CRACR2A, SLC19A2, ZSWIM8, FDPS, ERP27, SYCP2L, DZIP3,
OSGIN2, TSTD1, CIP2A, CCHCR1, NFX1, FOXM1, SLC7A3, MPO, RHNO1, ADD2, NEDD1, VPS13A, YBX1, LFNG, FMNL1, TMEM209, SSMEM1, ESYT3, SP3, UAP1, TRAF1, TBCK, AIMP1, TNS1-AS1, GNG12,
JADE2, HP1BP3, SUPT16H, CARD6, CHD7, DLL1, MRPL42, FANCD2OS, TMEM9B, UBL3, LRRIQ3, TIMM8A, FPGT, GLTP, FBXL7, THOC2, UBTF, OR10A3, PRADC1, GTF2E2, PTPN1, RSL1D1, DAGLB, FRMD4A, HNRNPR,
ENTPD1, TCTN3, THBD, SEC22A, SLC39A9, FAM178B, NSRP1, RAB11A, SLC35A5, ATG3, FZR1, BUB1B, HOATZ, DNAAF11, RPL39, STOM, CNOT12, PRMT5, MRPS33, DLGAP4, MESP1, SLC7A9, DDX50, NEK8, RNFT2,
TLCD1, FBXW5, TRIP13, SPRING1, DLX2, INAFM1, SS18, KMT5C, ZC3H18, CIMAP1A, HMGA2, SPATA17, PPP3R1, BUB3, BAG6, C4A, CDC42EP5, SEH1L, CCDC42, ADAMTSL5, TSPO, PABPC3, FZD6, ERLIN2, ABL2,
TRHDE, ZCCHC12, TSKU, FXR1, ERC2, HPDL, L3HYPDH, POLR1D, WDFY3, UTP20, TRIM67, DSC3, CNEP1R1, MIIP, DIS3L, SLC6A3, GSC, NMI, VSX2, KCP, LSP1, MYL12B, RUSF1, PHLDB3, SEM1,
ING5, AGAP3, PRKD1, ZNF143, RGS17, TBCB, TRUB1, MCEMP1, POLR2I, LRRC18, SLC39A4, SFTPB, SEL1L3, APBB1IP, SVIL, TOGARAM1, IQANK1, MTUS1, KCNK3, RBM38, TMEM38A, TNFSF12, KIAA1549L, TRUB2, UQCC2,
TCIRG1, MPP2, ELP6, IL15, SAP30L, RBM28, ZBTB1, KIAA2012, CYB561D2, ZBTB25, FOXP4, ZNF574, TBX1, TFEB, ZNF287, RPS28, NDUFA7, ADCYAP1R1, RENBP, GPATCH2, NPAS3, PDIA6, OR2T5, CRIM1, TXLNG,
NR1D2, EDNRA, SLC25A13, RHOU, ADAMTS10, P4HB, SLC6A8, CCT8, PRKCD, FAAP100, FOXO1, STK11, MED4, NGDN, PCDH8, NTN1, APAF1, IKBIP, MEDAG, TBC1D31, PRMT2, TIMM50, BLK, GATA3, ADM2,
ATP6V1C1, GHR, SPACA1, SFRP1, EWSR1, PCNP, ATP5MC2, SNAP91, RNF128, ODAD2, NAGPA, DYDC1, GIPR, LRRC42, IFT25, ABLIM1, ZNF598, AP4S1, STRN3, RORC, IDH1, LTBP1, LAYN, ZC3H12A, USP48,
STX16, FBH1, LRIF1, KLF3, ANKAR, PLEKHH3, PPP1R12A, KDF1, CHI3L1, ETNK2, NME2, FCHO2, KLHL33, ZNF627, PRXL2B, OR1N2, POLE3, NAT8, ITPA, C1GALT1, NLRP5, RBM14-RBM4, IRGQ, PCBD1, MAN1C1,
OBI1, ST6GALNAC2, CIAO3, GMFB, MRPL38, PAIP1, FAAP20, SLC2A13, BRD4, MYH6, MARVELD1, MEAF6, ZBTB9, ARMH3, ABRACL, PFDN5, PNPLA7, EFCC1, CATSPERZ, B4GALNT4, ECT2, AGXT, JADE1, DYNC1I2, PIK3AP1,
LSM14B, GGT7, RYBP, SGSH, SLC26A11, PM20D2, BRAT1, RIPK1, SLCO2B1, MSI1, TOP2B, BUD23, RASIP1, FNBP1, OLFML3, ENOX2, KMT2A, MMAB, SPDL1, SLC16A4, RHEBL1, UFSP1, SIPA1L2, IL10RA, EIF3F,
FERMT3, SERPINE1, SLC35G2, EPN3, PAX3, PARP8, TLR6, GPR75-ASB3, FRMD3, CCDC181, HDAC1, UQCC4, RNASE10, KMT2C, RRAD, ZNF423, GDI1, FAM222A, SLC16A7, PHF13, SPATA18, IPMK, EPB41, APBB2, LRFN5,
HCST, CCSER1, BTBD3, ELP4, IMMP1L, LAP3, CYB5B, GSTZ1, POMT2, MSRB1, MATN4, CNOT11, NHLH2, GSPT2, MFSD6, TSPAN14, B3GALT1, MAPRE1, SLC22A15, ARHGEF39, GPC4, CARD9, TATDN2, HDHD2, LRRC59,
RNF38, CLCN6, PPL, GNG3, INPP5K, BTBD18, ADAMTS2, NDUFAB1, SYN3, DIRAS1, ACAP3, CLVS2, REM1, TLL1, CLK3, MCIDAS, CDC50B, LETM2, ICAM1, IRF3, AAMP, PNKD, TNIP2, POMC, SLC25A10,
MRS2, PPM1N, CCDC185, KIF24, NUDT2, ZNF706, GDPD4, CISD1, BAG3, TES, KRCC1, ETNPPL, SPSB3, CLASP2, LRRC14B, PTPRCAP, STT3B, PIP4K2B, PIGL, CFAP46, EIF2AK3, RNF213, CEP350, TBC1D8B, SMAP2,
RAN, PDPR, SIX1, ECI2, PRKAB1, SLC71A2, SLC20A1, DKK2, GNA14, ZP4, WDR75, PHF1, TMEM178A, RDH13, SETD7, RPS20, TBC1D10B, PCSK2, MLLT3, TRIM68, MSTO1, MYO15B, ARHGAP31, TPRG1L, NTF4,
FOXB1, IGFLR1, FASTKD4, SLC2A4, DQX1, LCT, FGF13, STK11IP, ARL14EP, TANGO6, ZBTB7B, DDHD1, GRWD1, RPRD1A, HACL2, USP15, LCAT, HAL, RGS2, INO80, PARD3, STXBP3, SPART, SENP3, CRLF2,
CD55, IGFBP4, DLX4, LNX1, MEX3C, CA5A, AFAP1, NLRC4, CIMIP1, B9D2, MCRS1, SRGAP2, RPS6KA1, GMFG, NELFA, SLIT3, STOML1, TGFBR3, KRTAP29-1, SLC22A6, CNKSR3, ZMPSTE24, SDC4, SFXN5, KHDC1L,
PIGR, NAB1, CNGB1, TMEM177, CARD14, ZNF746, BIRC2, RNF150, MYH11, LYPD5, MFSD6L, MMS19, UBTD1, TTF2, ATOX1, GMPPB, SH3GL3, YES1, FARP1, PPP1CB, ENO2, CDK16, NCOR2, SCAF11, ARHGAP28
